Organism: Homo sapiens
Source: Harmonizome dataset PFOCR Pathway Figure Associations 2023
Set type: pathway

Genes (36):
- APOA1 (apolipoprotein A1)
- BIRC5 (baculoviral IAP repeat containing 5)
- BRCA1 (BRCA1 DNA repair associated)
- C1R (complement C1r)
- C1S (complement C1s)
- C2 (complement C2)
- C5 (complement C5)
- C8A (complement C8 alpha chain)
- C8B (complement C8 beta chain)
- CCNA2 (cyclin A2)
- CCNB2 (cyclin B2)
- CDC20 (cell division cycle 20)
- CENPF (centromere protein F)
- CTLA4 (cytotoxic T-lymphocyte associated protein 4)
- ECT2 (epithelial cell transforming 2)
- MASP1 (MBL associated serine protease 1)
- MCM4 (minichromosome maintenance complex component 4)
- MKI67 (marker of proliferation Ki-67)
- NDST1 (N-deacetylase and N-sulfotransferase 1)
- NEK2 (NIMA related kinase 2)
- NF2 (NF2, moesin-ezrin-radixin like (MERLIN) tumor suppressor)
- PLG (plasminogen)
- PLK1 (polo like kinase 1)
- PPARA (peroxisome proliferator activated receptor alpha)
- PRC1 (protein regulator of cytokinesis 1)
- PSMB8 (proteasome 20S subunit beta 8)
- RAD51 (RAD51 recombinase)
- SAA2 (serum amyloid A2)
- SPAG5 (sperm associated antigen 5)
- SPI1 (Spi-1 proto-oncogene)
- SRC (SRC proto-oncogene, non-receptor tyrosine kinase)
- TACC3 (transforming acidic coiled-coil containing protein 3)
- TNF (tumor necrosis factor)
- TNFSF8 (TNF superfamily member 8)
- TRAF6 (TNF receptor associated factor 6)
- UHRF1 (ubiquitin like with PHD and ring finger domains 1)

Gene set: PMC2153436__F4
Immune Response and Cell Cycle Networks (Pathway Figure Optical Character Recognition, )
Study: PMC2153436
Link: https://pfocr.wikipathways.org/figures/PMC2153436__F4.html
